GO term: L-serine catabolic process
Species: Caenorhabditis elegans
Database: Gene Ontology annotations
Description: The chemical reactions and pathways resulting in the breakdown of L-serine.
Identifier: GO:0006565
Synonyms: L-serine breakdown; L-serine catabolism; L-serine degradation
Parent terms: is a L-serine metabolic process; is a amino acid catabolic process; is a proteinogenic amino acid catabolic process
Aspect: biological process
Evidence codes: IBA biological aspect of ancestor

Genes annotated directly (2):
- srdh-1 (L-serine deaminase): involved in, IBA
- Y51H7C.9 (Serine racemase): involved in, IBA
